Organism: Homo sapiens
Source: Enrichr library GeDiPNet 2023
Set type: genes associated with a disease
Resource: http://gedipnet.bicnirrh.res.in/

Genes (11):
- RNASEH2B (ribonuclease H2 subunit B)
- ARPC1B (actin related protein 2/3 complex subunit 1B)
- ZAP70 (zeta chain of T cell receptor associated protein kinase 70)
- LMNB2 (lamin B2)
- SH2D1A (SH2 domain containing 1A)
- NRAS (NRAS proto-oncogene, GTPase)
- IL7R (interleukin 7 receptor)
- CARD11 (caspase recruitment domain family member 11)
- PRKCD (protein kinase C delta)
- KRAS (KRas proto-oncogene, GTPase)
- XIAP (X-linked inhibitor of apoptosis)

Gene list: Lymphocytosis
